GO term: positive regulation of respiratory gaseous exchange
Species: Sus scrofa
Database: Gene Ontology annotations
Description: Any process that activates or increases the frequency, rate or extent of respiratory gaseous exchange.
Identifier: GO:1903942
Synonyms: up regulation of respiratory gaseous exchange; up-regulation of respiratory gaseous exchange; upregulation of respiratory gaseous exchange
Parent terms: is a regulation of respiratory gaseous exchange; is a positive regulation of multicellular organismal process
Regulates: positively regulates respiratory gaseous exchange by respiratory system
Aspect: biological process
Evidence codes: IEA electronic annotation; ISS sequence or structural similarity

Genes annotated directly (3):
- GRP (gastrin releasing peptide): involved in, ISS; IEA
- NMB (neuromedin B): involved in, ISS
- NMBR (neuromedin B receptor): involved in, IEA
